Organism: Homo sapiens
Source: miEAA, NPInter mature

microRNAs (1):
- hsa-miR-100-5p

microRNA set: C9orf66
